Transcription factor: SP4 (Sp4 transcription factor)
Species: Homo sapiens
Database: ChEA3 tissue library, lymphatic
Content: genes co-expressed with the factor in samples of this tissue

Co-expressed genes (300):
CENPC, CEP85L, KDM5A, TRDMT1, N4BP2, KDM4C, CARF, ARID2, RFX3, RICTOR, EMSY, CAMK4, ZNF236, IKZF2, PHIP, ZNF776, SCAI, TRAT1, DOCK2, SSBP2, TBC1D19, IKZF1, ZNF33A, KCNA3, CHD1,
THEMIS, MBNL1, MIS18BP1, KLHL28, ZSCAN25, LNPEP, SLAIN1, R3HCC1L, CEP128, CEP97, PDS5B, INO80D, KANSL1, RBL1, KLF12, AC159540.14, HACD4, UTY, RTTN, VPS13B, ATF7IP, PHC3, ZNF654, CRLF3, ATF2,
MBD5, NEMP2, ALMS1, GVINP1, ABHD18, VCPIP1, ARHGEF6, BCLAF1, TASP1, SAMD9, ZBTB11, ANKRD44, MORC3, PRKCQ, CEP350, GPR174, CEP78, ATAD2B, GPALPP1, ZNF644, DDX6, RAB8B, DOCK8, PRORP, DGKA,
GLCCI1, ZMYM5, ZNF100, ZNF836, MDM4, XRN1, TUT4, CCDC91, RHBDD1, MED23, CEP135, AC069063.2, CRACR2A, TRPM7, PIBF1, MGAT4A, MMS22L, AC013264.1, DGKE, ITGA4, CNTRL, LCK, RSBN1, ATF7IP2, FBXO38,
NRDE2, H4C3, TRAF6, NLRC3, CELF2, HELZ, STAG1, UBE2V2P2, ZNF493, CCDC66, BCOR, SEPTIN6, SP3, TPP2, MCPH1, BCL11B, LIN54, ERAP1, ZNF708, ZNF646, LDHAL6CP, LINC02898, TRBC1, WDR33, SLC7A6,
ZKSCAN8, SCAF11, SHPRH, SPG11, ESCO1, NCOA2, HELB, PTPN4, ATXN7L1, DDHD1, ZNF141, FLACC1, SCAPER, FNDC9, RP11-402K9.1, WDPCP, AC074375.1, PARP11, ANKRD36C, TRIM59, CEP57, RP11-632K20.7, ARAP2, TRAF3IP3, MED28,
CCDC7, TRBC2, TMEM116, RESF1, ZNF407, PDE12, CASP2, TCEANC2, TDP1, C11orf65, ARID1A, DCLRE1C, RBM12, RP11-1415C14.3, G2E3, RBL2, SENP1, ZNF671, PTPN22, WDR48, TTC7A, RABGAP1L, DR1, NEIL3, ARID4B,
EPC2, SLC68A2P, SYNRG, TESPA1, EPC1, IDNK, TRA2B, KAT7, MPHOSPH9, ZNF207, BPTF, VTI1A, DOCK11, TLE4, SATB1, AC092881.1, AK9, AL356053.1, E2F2, SON, ZSCAN12, ZNF227, MAPRE2, PDE7A, ZKSCAN3,
RP11-705C15.2, CD3G, TFDP2, SMC5, LINS1, ANAPC1P1, TRBV15, CHD6, RP11-102M11.1, METTL25, MSH3, BRCA2, PPIP5K2, MTRFR, LATS1, ZCCHC4, TMEM131L, CD8B2, ARHGAP15, KICS2, ZNF586, RAPGEF6, GIT2, ZNF548, HIPK1,
RP11-124L9.1, MGA, ZNF257, RIMBP3C, USP37, LRRC37A4P, TRBV6-2, GPR132, CCDC90B, FOXN2, ZNF66, LDLRAD4, PTPRC, PLCXD2, ABHD13, ZNF234, ZNF573, ANKRD36, H1-4, NCOR1, SLFN12L, RP11-767N6.2, VWA8, EMB, PSD4,
HIF1AN, ZNF726, ZNF551, S100PBP, SEPSECS, H1-3, ATAD5, TCF12, EXOC8, RAD51B, BMAL1, IL16, TRBV20-1, TRBV9, H2BC6, SMG1, MAL, N4BP2L2, TBCK, TRBV12-5, SIN3A, CPSF6, ELF1, FAM13B, TBC1D32,
TRBV4-3, MAB21L3, ZNF655, ORC4, POFUT3, SAXO6, PHF3, ZCCHC8, RP11-723O4.6, H2AC16, SNX20, ZNF280D, MED13, CTB-133G6.1, THUMPD1, HECTD4, AQR, USP38, NIPBL, ZNF615, DNTT, REV3L, ZNF492, CDH8, PHB1P9
